# abnormal Mullerian duct topology

Organism: Mus musculus
Source: Mouse Genome Informatics, Mammalian Phenotype annotations of single-gene genotypes

aberrant position of the transient embryonic drainage tubes of the embryonic kidney (mesonephric tubules) that empty into the cloaca and in the female develop into the oviducts, uterus, and vagina

Genes whose perturbation gives this phenotype (14):
- Adamts3 (ADAM metallopeptidase with thrombospondin type 1 motif 3): Adamts3<tm1b(KOMP)Wtsi>/Adamts3<tm1b(KOMP)Wtsi>
- Flvcr2 (feline leukemia virus subgroup C cellular receptor 2): Flvcr2<tm1a(EUCOMM)Hmgu>/Flvcr2<tm1a(EUCOMM)Hmgu>
- Rpgrip1l (Rpgrip1-like): Rpgrip1l<tm1a(EUCOMM)Wtsi>/Rpgrip1l<tm1a(EUCOMM)Wtsi>
- Cbx6 (chromobox 6): Cbx6<tm1a(EUCOMM)Wtsi>/Cbx6<tm1a(EUCOMM)Wtsi>
- Brd2 (bromodomain containing 2): Brd2<em1(IMPC)Wtsi>/Brd2<em1(IMPC)Wtsi>
- Gas2l2 (growth arrest-specific 2 like 2): Gas2l2<tm1a(KOMP)Wtsi>/Gas2l2<tm1a(KOMP)Wtsi>
- Ehbp1l1 (EH domain binding protein 1-like 1): Ehbp1l1<tm1a(EUCOMM)Wtsi>/Ehbp1l1<tm1a(EUCOMM)Wtsi>
- Adcy9 (adenylate cyclase 9): Adcy9<tm1b(EUCOMM)Wtsi>/Adcy9<tm1b(EUCOMM)Wtsi>
- Sh3pxd2a (SH3 and PX domains 2A): Sh3pxd2a<tm1b(EUCOMM)Wtsi>/Sh3pxd2a<tm1b(EUCOMM)Wtsi>
- Auts2 (autism susceptibility candidate 2): Auts2<em1(IMPC)Wtsi>/Auts2<em1(IMPC)Wtsi>
- Cpt2 (carnitine palmitoyltransferase 2): Cpt2<tm1b(KOMP)Wtsi>/Cpt2<tm1b(KOMP)Wtsi>
- Lhfpl2 (lipoma HMGIC fusion partner-like 2): Lhfpl2<vgim>/Lhfpl2<vgim> PMID:26964900
- Crim1 (cysteine rich transmembrane BMP regulator 1): Crim1<em1(IMPC)Wtsi>/Crim1<em1(IMPC)Wtsi>
- Zmynd11 (zinc finger, MYND domain containing 11): Zmynd11<em1(IMPC)Wtsi>/Zmynd11<em1(IMPC)Wtsi>

Identifier: MP:0013852
Synonyms: abnormal paramesonephric duct topology
Parent terms: is a abnormal Mullerian duct morphology
